Gene list: Pituitary hyperfunction
Species: Homo sapiens
Database: Enrichr library PheWeb 2019
Set type: genes mapped to variants associated with a trait
Resource: http://pheweb.sph.umich.edu/

Genes (13):
TPK1 AP1AR PRICKLE1 ERBB4 ACER3 ISG20 FAM241A AC021218.2 SALL1 CSMD1 BMP2 CYCS TBC1D1
